Relations of Homo sapiens TSPAN1 in MSigDB transcription factor motif sets, through Pathway Commons

TSPAN1 has its expression controlled by ETS1; ETS2; GATA1; GATA3; PAX4; TP53.